Neutrophil count (procedure)
Homo sapiens, DisGeNET, all sources

UMLS: C0200633
Class: Laboratory Procedure

Score 0.1 to 0.3 (145):
ACVR1B, ATF3, CA11, CDK6, ACKR2, COL1A1, CSF3, CSF3R, DARS1, DNMT1, DSCAM, ETS1, FLT3, ACKR1, GC, GCKR, HBB, HLA-A, HLA-B, HNF4A, IRF8, IL1RN, CXCR2, LEPR, LIPA,
FADS1, LY75, MPO, MYL2, DRG1, NPC1, PLAUR, PLCB4, MAPK4, RAD51B, RASA2, RREB1, ATXN1, ATXN2, CXCL6, SLC22A4, ZBTB16, BRD3, GFI1B, PIK3R3, TNFRSF10C, USP8, S1PR2, FADS2, PIGL,
CREB5, PCDHA9, MAML1, MED24, SH2B3, TRAP1, PCGF3, ABCA7, IFITM2, SLC12A7, HBS1L, RBPMS, TBC1D8, ANKRD26, CHSY1, MAST2, BCL2L13, PNKD, PTPN22, PDZRN4, SLC25A24, EHD4, AZIN1, AHI1, RCBTB1,
CHD7, PIGV, PCDHA13, PCDHA12, PCDHA11, PCDHA10, PCDHA8, PCDHA7, PCDHA6, PCDHA5, PCDHA4, PCDHA3, PCDHA2, PCDHA1, OTOR, PRTFDC1, COQ8A, SPC25, KIDINS220, ARHGAP23, MARK4, THADA, MYO1G, TNS3, MARCHF7,
SCD5, NDFIP1, VMP1, DOCK8, FAM234A, NAA38, SPPL2A, EXOC3L2, PXYLP1, TADA2B, GLCCI1, NLRP3, ZNF618, NOSTRIN, GRIN3B, JAML, NOXRED1, CPNE4, ZNF786, CCDC26, ISM2, CD300LF, ARK2N, TTLL11, C11orf65,
CCDC125, JMJD1C, CCDC162P, NEIL2, HECTD4, KIF9-AS1, RAB37, USP50, EML6, CASC15, MIR3936HG, FUT2BP, JAZF1-AS1, MIR29B2CHG, CADM3-AS1, KRABD1, LY75-CD302, ARHGAP19-SLIT1, LINC01478, LINC02652
